Transcription factor: ZNF500 (zinc finger protein 500)
Species: Homo sapiens
Database: ChEA3 tissue library, liver
Content: genes co-expressed with the factor in samples of this tissue

Co-expressed genes (300):
PSPN, ANKMY1, PROSER3, C19orf25, POLR2J3, CCDC142, TMEM120B, AP1M1, RNFT2, RPS20P22, RTL10, ZNF843, BORCS8, TSLIG3C, ZNF556, FBXL18, OPA3, STAG3L3, ZNF554, ZNF526, ZNF835, ZBTB3, MORN3, AP5S1, POLN,
ZDHHC24, CHST12, VMAC, TRIM73, ZNF74, AC073065.3, RP5-961K14.2, CEP89, MAVS, DUSP28, RP11-382D8.5, KCNA7, MRPS17P1, FAM227A, ZNF213, AARS2, ZNF99, SRPK3, IZUMO2, ARFRP1, ZNF716, ATP1A4, AL049794.1, RP11-648O15.1, LA16C-431H6.6,
AC004813.1, WDR83, RP11-307A17.2, FEM1A, GNB1L, C2orf81, SLC39A3, TERB1, RNF222, C1orf159, ZNF713, RMND5B, SLC35E3, DRAXIN, ZNF646, HAP1, ZC3H12D, RP11-570L14.1, ZNF793, TRMT10B, RP11-809N15.3, MTCO1P25, NOS1, RP11-586D19.1, BRF1,
RP11-124D2.7, ZIM3, ELOCP33, NF2, BCAS4, ASB18, GTPBP3, RP11-229P13.2, PCDHB11, AC017081.1, AC017081.3, AP4M1, RP11-2I17.1, SPDYE3, E4F1, RP11-823P9.3, EGLN2, STAG3L2, UNKL, ZNF142, ZNF8, SLC60A2, AC009967.3, TRIM65, NUP62,
MTCL2, TUBGCP2, SLC19A4P, SRCAP, RDH13, CCDC157, RP11-124L9.1, PCDHB9, SPATA33, GATD1, ZNF687, HMGB1P39, RP11-10O17.1, MGRN1, ZNF726, SLC52A1, SLC2A11, KMT2D, DMWD, CHLSN, DPF2, P2RX5-TAX1BP3, TMEM8B, RPS6KA5, PLEKHM1P1,
ZBTB8B, ASB16, TBL3, NPFFR1, IRGQ, HMG20B, ZNF672, RP11-270M14.1, NOS2P3, PCDHGA6, AC007040.11, SNX15, CACNG8, ARSG, RBM22P2, SMG9, TSSC2, ZNF580, ADGRD2, PROCA1, RABEP2, INGX, SPC25, SGSH, JMJD4,
NAIF1, RTEL1-TNFRSF6B, ZKSCAN3, NOL9, NANOG, PPP5D1P, FAM222B, TSC2, RBM14, RAD51D, BRAT1, OXLD1, CTC-539A10.7, OPHN1, EHMT2, WDR31, CRLF3, TMEM79, PCDHGB8P, HIF1AN, RP4-701O16.5, CTRC, NEK5, ZNF696, AC016712.1,
TRPM4, TSPAN10, METTL2B, NUTM2G, EID2B, PDZD7, PCDHGA8, PKD1P6, ZNF101, AC110926.4, TBC1D22A, RP11-390M11.1, ALKBH4, ORAI2, AL023875.1, ALDH16A1, AC010886.2, GABPB2, IRGM, PAK4, SUSD2, STARD3, SUGP1, C1orf167, OGFOD3,
NUTM2B, STK11IP, RPS6P20, PKD1, GPR137, PPP2R3B, SAG, QTGAL, ZNF431, RNASE10, ANKRD30B, LLNLR-304A6.2, MZT2A, ANKS3, AC074019.2, MED16, CICP27, HGS, LINC02210, ZNF382, MVB12A, TMEM145, ABCB9, GTPBP6, HINFP,
INSYN1, ARID1A, CYP4F8, OR7D2, ZNF169, PAQR4, RASEF, GIT1, LRRD1, ZNF250, MLST8, MAST1, EHMT1, STPG1, RALY, ATRIP, ROGDI, CHST6, SPDYE16, KMT5C, C20orf144, KIR3DX1, POM121L6P, AP006285.1, AP006285.2,
SLC36A2, IZUMO1, KLHL22, ADISSP, USP21, CABIN1, COMMD5, ZNF724, DTX2, STRN4, LRRC14, SLC48A1, CLEC16A, WDR73, ZNF497, LRRTM4, CTD-2521M24.4, MAU2, POLR2J2, HSD17B1, MAEA, HCAR1, APBA3, HMGB1P8, MRI1,
DIP2A, ANKRD23, STK25, CYB5R5, PCSK7, ASTN2, CMB9-22P13.1, RNF220, GUSBP3, PFKL, NSUN5, CAPN10, ZBTB8A, SLC25A39P1, RP11-216M21.1, SLC22A20P, RUBCN, RP11-339B9.1, FAAP100, AL354828.2, RP5-1000K24.2, TNFRSF9, CYTH2, RP11-169L17.3, RP11-624J6.2
